Organism: Schizosaccharomyces pombe
Source: PomBase single-locus phenotype annotations

Genes whose perturbation gives this phenotype (1):
- pho8 (alkaline phosphatase): pho8delta (deletion, Western blot assay) PMID:31239353

Phenotype: decreased protein level during stress response to zinc ion
A cell phenotype observed in the vegetative growth phase of the life cycle in which the amount of protein measured in a cell during a cellular stress response to zinc ions is lower than normal. Total protein or a specific protein may be affected.
Identifier: FYPO:0007067
Synonyms: decreased protein level during cellular response to excess zinc; decreased protein level during cellular response to high zinc level; decreased protein level during cellular stress response to zinc ion; decreased protein level during response to zinc ion stress; decreased protein level during stress response to zinc; decreased protein level during stress response to zinc ion during vegetative growth
Parent terms: is a decreased protein level during vegetative growth; is a altered protein level during stress response to zinc ion
